Set: H3K4me3_brain microvascular endothelial cell_hg19_2
Species: Homo sapiens
Database: Harmonizome dataset ENCODE Histone Modification Site Profiles
Set type: histone modification site profile
Association: gene-histone modification site profile associations by modification of histone near gene in cell line
Measurement: histone DNA-binding by ChIP-seq

Genes (2162):
CIMIP6, VMA22, ACSS3, ARMCX5-GPRASP2, LINC02913, CARF, CA11, ANKDD1A, ANKRD50, ATP5MF-PTCD1, B3GNT7, BLOC1S5-TXNDC5, ACAN, APIP, ABCG2, BRAP, CD2BP2, ANKK1, CCDC69, CACFD1, BRINP1, C5orf52, COXFA4L3, BIRC6, VPS35L,
CAMK2G, ATP6V1G1, CDK20, AJAP1, CDIN1, ABL1, ALG5, ATP5IF1, CCDC57, TRMO, ASAP2, ATP6V0A1, AK4, ANK3, ACADVL, SLF1, AMN, ABCC6P2, BAG4, ARHGEF17, ANKRD34A, AAMP, ACSF3, BAG1, CDIPT,
BORA, ATL2, AHNAK, CCSER1, ANTXR1, BKGD, CENPS, C1QTNF2, ALDOA, CDC42EP1, TMEM267, C8orf76, S1PR3, ATP5PD, ADAM15, ANKRD33B, TEDC1, ARL16, BRMS1L, AADAT, APOBEC3F, ADAMTS19, CCNF, ABCG4, ADNP,
AURKAIP1, ARMH3, TRIR, AHDC1, FMC1, BTBD8, ATF7IP2, BACC1, CCDC85C, CCDC71L, ARSG, BBOF1, CDK2, ABCD3, ADD2, ATP6V1H, C8orf82, CC2D1A, ACTRT3, C19orf44, ABCD1, DIPK2A, AACS, ARRDC1-AS1, CCNDBP1,
ATG16L1, ATP11A, ADAP2, ARK2N, ADAMTSL4, HAPSTR1, AP1AR, CDC34, CAP2, CDC45, ATRX, CCDC177, ACTR10, CCDC134, ANKRD9, CDC73, CD72, C5orf46, PKD1L1-AS1, AATF, CDC6, TCIM, C8G, ACOT9, BCL2L12,
ARPC2, ARL2-SNX15, ASS1, AMBRA1, ALAD, APH1A, CA12, RMP64, C14orf39, MACIR, AMIGO3, APOBEC3G, CDH10, CAMK2B, APBA1, CCDC68, ADI1, AGPAT4, BCL11A, BCL9, BCL9L, ARF1, ACP6, ARPC1B, CFAP65,
ANKRD26, ABHD3, CDAN1, CAPN1, ACTMAP, CAGE1, CDR2L, CALM2, BUD31, CCDC28B, AEBP2, C2CD4B, CFAP20DC, C19orf73, CDH15, CCDC32, CEP170, CCDC66, CCM2, ATP6V1G2, ARL4C, FAM120A2P, STMP1, SLIRP-OT1, APOBEC3B,
AK5, AQP3, ATP6V0E1, AFG3L2, FAM241B, BBS10, APPBP2, B3GALT4, AEBP1, ATAD1, CDK6, BOD1L1, ABCB4, BAMBI, CD55, CDK2AP1, CASP3, CDKL2, AOX1, GATD3, BEX2, ARMCX4, ATAD2, ANKIB1, ATXN7L3,
CA13, ASNSD1, BRINP3, AKT1S1, CENPL, ADA, CDC42EP5, ADM, CALCRL, ADAM19, BTBD19, CDS1, CSTPP1, DNAI7, RAB5IF, CCDC13, BCLAF1, ARHGEF3, AKR1A1, C19orf48P, CENPQ, BAIAP2L1, ASTN2, ADRB2, TSLIG2,
CDKN1C, ACTL6A, APOD, CFAP418, ALG6, CAMSAP1, C11orf24, ARHGAP11B, ANKRD11, PAK6-AS1, CCDC110, ARMC3, ANKH, CADPS, LIAT1, BUB1, AMPH, ATXN1, ATP13A2, IFTAP, CD74, ALKBH4, CASP8, ARMC7, CEP135,
CFAP206, CEP15, CCT3, BTBD10, ALDH9A1, C19orf47, CACHD1, CENPH, ANKRD31, ATAD3B, AHCYL1, ABAT, CAPN5, C1D, ZFTA, ATG3, APOC1, ANOS1, CCDC81, C15orf61, ADGRB3, ADRA2C, ABHD17C, CDC42EP2, CCT4,
AP5Z1, ACVR1, GRK2, C1GALT1C1, CDHR1, CFAP161, ADGRA2, ANKRD45, AMFR, ABHD1, AGAP1, BACH2, ACAD11, ARCN1, ADM2, APEH, BCAR1, ADSS1, CCDC14, ANKRD6, ANKRD53, BCCIP, CACUL1, ARHGAP17, ACADSB,
CFAP298, ATN1, NDUFAF8, ACSF2, ADORA2B, AUTS2, ABCC5, ACVR2B, CEBPD, CENPV, LY6S-AS1, ABRACL, ABHD8, CALB1, ATP6V0B, AKT1, BTAF1, CFAP184, CEP350, CEBPG, CALHM2, LINC02897, CCT6B, ASPH, AURKB,
BRI3, RPP38-DT, CACNA1S, CEP85, C11orf65, BRPF3, CCT8, ANP32B, CDK16, NICOL1, ACADM, C6orf120, ANPEP, CDC42EP3, BAG5, AKIRIN2, ARL5B, DCPH1, CFAP119, DEPP1, ADH5, MCUB, C2CD5, CCAR1, AZI2,
ANKRD16, CARS2, ATF2, CCDC126, ZNG1E, CDKN2A, C3orf70, ABHD14B, AMIGO2, CCND1, APAF1, CEP162, CDC27, CD248, ACSL6, ADGRE5, AASDHPPT, C14orf93, CPLANE1, CENPW, ASPSCR1, B4GALT5, LTAP1, ANKRD63, ADAMTS18,
C12orf75, ARIH1, APLN, ATP6V0C, ANAPC16, ANKRD65, GET3, ANO5, ATAD5, CASP8AP2, AGTR1, BRSK1, CCDC121, ADRA2B, VPS50, C1QBP, CAPRIN2, BMAL2, ARHGAP6, ADAMTS16, AP3S1, CCDC180, CACNG4, ACRBP, CDK5R2,
ACOT1, CBR4, AKT2, CDK2AP2, ATE1, CDK8, CDKN3, BCKDK, ATP2A1, COA8, CFAP210, APBB3, ARG2, ANAPC5, CCT2, ADAM22, AP4S1, BACH1, CA5BP1, CCT6A2P, AASS, CCDC169-SOHLH2, CDC14B, AHCTF1, ARHGAP19-SLIT1,
ADAMTS3, ARF6, ALX1, ARNT, APP, ATP7B, BBS4, BMP3, CDH4, CCDC63, CEP112, ADD3, ALG1, AP2B1, ARSB, ASIC1, ADIPOR2, C1orf21, CECR7, AMMECR1L, EPCIP-AS1, CDC42BPG, C1S, MAPDA, ADO,
ATP1B2, CDKN2C, ANGPT2, B4GALNT4, BABAM2, BHLHE41, AFF4, ARHGAP31, ALG8, BCL6, CCDC43, CACTIN-AS1, ASB7, CCNI2, BDNF, BAK1, C8orf44, CABIN1, CAPZA1, ATP1A3, BCOR, ADAM12, BEND4, ATG4C, CCNE2,
CCNT1, NOCT, ACKR3, CDH13, BEND3, ARRB2, ZNF22-AS1, BTD, APLP1, ADNP2, ABCA5, ATF6, CALCOCO2, BRD3, AGTPBP1, AGBL5, BIK, ALPL, ARGLU1, CDK5R1, BRCC3, CEMP1, CCDC28A, ATP6V0D1, CDK5RAP1,
BHLHE40, BCAT1, ATOX1, AOPEP, CCDC71, ACBD6, STUM, APOBEC3C, BTN1A1, ANAPC1, AGFG1, ATP5MJ, ASXL3, ALDH6A1, CCNL2, CCDC85A, CCNE1, C1orf50, CASZ1, C6orf132, ARMCX5, ANKRD29, NAXD, ARHGEF26-AS1, ASCC2,
ABHD15, CEP104, ANKRD24, BTN3A3, CDPF1, B4GALNT1, ACADS, CA5B, LINC01621, SAMTOR, MISO1, ATOH1, CCDC167, ARID3A, CEP78, ACCS, NOPCHAP1, ARSK, BABAM1, ARHGAP5-AS1, CAPN10, APCDD1, CD302, ACP2, ADCY8,
APOM, BMS1P4, AGBL4, C1orf35, ABHD5, C11orf71, ABHD10, ANKRD35, BRD9, ARPC3, BTBD6, BAHCC1, YWHAH-AS1, ARMC9, CHLSN, ADCK1, ANGEL2, CADM4, ABI2, AAAS, ACLY, CEBPB, ACER3, ATP6V1D, CDT1,
ALKBH1, BANP, BCAR3, DEUP1, AVPR1A, CCSAP, ODAD3, ANAPC4, ARL6IP1, ANXA1, BAHD1, ACTR1B, ATP5MF, ASB6, AP1S2, ACTR8, ADAMTSL5, ARAP1, C1orf220, B9D1, LINC02693, ABL2, BCL2, TLE5, EMSY,
ABI3, ATP10D, ABCA3, ALKBH6, BMERB1, ANGEL1, ATP11B, APBB2, PGGHG, CDKN2B-AS1, BEX4, POPDC1, CDC20B, CEP41, C2CD3, ASB8, ADAMTS2, BPGM, ADPRH, CCNT2, ABCB6, ASPHD2, CARD11, AP1S3, AVPR1B,
ATP5ME, CDYL2, BUB1B, BRPF1, LINC02908, CDH6, ANKRD18A, BOLL, ATXN8OS, CAMSAP2, CEP72, ANKRD30BL, BNC2, ALDH1L2, ASB16-AS1, ABCB7, CBARP, ADGRG6, GPAT3, APOOL, CCDC97, ALDH5A1, CDK11B, CACNA1C, ANKRD49,
ACBD7, APH1B, CENPP, AFAP1L2, C1orf115, BLOC1S2, ANAPC7, ABHD18, CALM1, ODAD2, ACVR2A, ANG, ADRA2A, INAVA, APC, BORCS6, AIRIM, CCDC170, ATP8B2, ANKRD44, ABCE1, CD1D, ABCD4, AAGAB, ANKRD37,
ABCA17P, ATG14, AQR, SPRING1, AKIRIN1, ALAS1, PAXX, PALM2AKAP2, C3AR1, ACAP3, AP2A2, CCDC87, BIN1, BRSK2, ARL5C, BTBD1, BCL7A, APRT, ARHGAP20, CALCR, ASTE1, COQ8B, ADAMTS12, BARD1, ARFGEF2,
ADAMTS1, C16orf86, ASF1B, C4orf36, CBLB, CELSR3, CAMK2N1, ASB13, ARIH2, ARPIN, PRMT2IP, ACYP1, APOO, ACD, BATF3, CENPN, CAMKMT, CACNA1G, ACADL, BUD13, CCDC74A, CD24, CAPS2, ACOT7, AGTRAP,
CEP126, ATF4, AUP1, CCDC106, BCAS3, DORIP1, C16orf95, C3orf36, AMD1, ACTR3, C9orf50, CENPE, ADAP1, CEP85L, CDC25B, CEP19, BANK1, AMACR, ATF7IP, AKAP12, BLVRB, FAAP24, CAD, ATP8A2, CBX5,
C5orf34, CAMK1G, AMPD3, ALDH16A1, CDCA7L, CEP76, ARPC5L, ACBD3, BMP2K, BRI3BP, BSDC1, C9orf72, ARHGAP44, AKR1B15, BNIP3, ARC, CCDC144BP, C2CD2, ZNG1B, AREL1, CDK10, AHCY, BSN-DT, BOP1, ASAP1,
CCNG1, BBIP1, ANKS1B, AGAP11, ANKRD17, ARPP19, BMAL1, ARHGAP42, CASP4, ATP1B3, CEP120, CBFB, BDNF-AS, C19orf53, CCDC88A, CCDC137, CDKL1, ALKBH7, ALDH1A3, AFF2, CCZ1B, C2CD4A, ANKS1A, CCDC174, C2CD2L,
AHI1, CENPK, ATL1, CD276, ABHD11, ARL2BP, B9D2, ATP1A1-AS1, ANXA3, ALDH1B1, CEP290, ATP9B, ATG2B, ARHGAP22, ATXN7L3B, KNL1, ARHGEF28, ACTR6, ALDH3A2, APOE, CFAP410, CFAP299, BMPR1A, CCDC136, ADRB1,
CDADC1, BTN3A2, ASAP3, B4GALNT2, ACO1, ALG10B, BHMT2, ADSS2, AMZ2P1, ARFGAP2, ARF4, CDK18, ANTXR2, CDC40, BMP1, B4GALT3, AKAP9, CELF6, C1orf54, BCL3, ALDH1L1, RTRAF, ADCK2, ARHGAP5, C6orf141,
CASP9, ADAM9, C6orf118, CCBE1, ACAT2, ADAM11, CAST, MEIOC, ACER2, CBFA2T2, CCDC122, CAPN15, C22orf23, BCAP29, ARRDC1, ADCY1, ARSD, CEP250, BBS5, BAZ2B, AXL, ARFIP1, BRD7, CDKAL1, ADAM23,
BAG2, CBX3, ASL, C8orf58, CACNA1H, CYREN, CBL, ATP6AP2, ADPRS, ARL8B, ATP6AP1, C1orf53, ADHFE1, CDH18, B3GNT4, ANKRD42, ARL4D, BLOC1S4, CCDC9, ADAM17, KYAT1, POPDC1-AS1, AKR7A2, ALCAM, CDH24,
ACY1, CASD1, ACOT4, CENPU, ARTN, CABYR, ANKRD39, RLIG1, BCO1, AK2, BHLHE22, ADGRF3, C12orf43, MTNAP1, ATP2B4, CCDC146, PRXL2C, ARHGEF11, CCDC138, CAMKK1, AIP, AIDA, AMN1, CCR10, ARMH1,
ANAPC11, GPAT4, CELSR2, C22orf46P, BLM, CD81, BICDL1, CADPS2, ACOT8, CABLES1, ANKLE1, ANKS3, CEP55, ARHGAP19, CCDC178, CALR3, MAIP1, ALMS1, ALS2CL, CPAP, FIMP1, CCDC62, C8orf34, ATP8A1, C1QL4,
C17orf107, CCDC157, DRC2, ANKLE2, ADAMTS6, ARHGAP12, CCT6A, BOK-AS1, CCDC80, AVEN, BET1, ATP10A, BRD8, CFAP276, ARSA, BAG3, CEP89, CEP152, B3GAT2, C5orf24, ATG12, ACSS1, ADPGK, CEP83, BMPR1B,
C19orf25, CDNF, BEST4, CDH12, ACVRL1, RBIS, BTRC, CAPRIN1, ABCA7, ARAP3, BMPR2, CCNO, CCDC51, ARAF, CENPI, ANAPC15, CEP131, BGN, AP3B1, C17orf100, CCT6A3P, CCNA2, C21orf91, B3GNT2, ABCD2,
CDH7, ATXN7L2, CATSPERG, COQ8A, CDK11A, ANKRD20A5P, ADGRE2, ANKRD20A2P, ATP5PO, CCP110, BCL2L2, ALG2, ANLN, CACNA1B, ANKRD33, ACAA1, CDC37, CD34, AHNAK2, ANKRD36, AK3, RIOX1, ARL14EP, APLP2, BCDIN3D,
B3GALT5-AS1, CDC16, CDC26, ATXN3, ABLIM2, CFAP300, BSG, ANKRD40, ALDH18A1, B4GALT1, ATRNL1, APOA5, CELSR1, CD2AP, BTN3A1, ACACA, KICS2, BAX, AP3D1, ANKRD18B, CCDC25, CCDC18, QNG1, ANAPC13, ARL3,
GPRASP3, ANKRD30B, AQP11, CELF1, BEAN1, ADCY5, ALK, C1QTNF4, UQCC6, ARHGEF10, AKAP13, BANF1, ABCF3, AMOTL1, ATP13A1, CDC5L, AZIN1, ARL9, ADSL, MRNIP, ANKRD13A, BECN1, CD83, ASB1, ATP6V1E1,
CCNG2, CCDC9B, ABCC10, ARID5A, INTS13, BICD1, BPTF, C9orf43, ATP7A, AFAP1, CACTIN, ALKBH2, CCDC102A, CDC20, BSN, CRYBG1, ABCC6, AP2S1, ARHGDIB, CCDC86, BCKDHA, CCAR2, ALG11, ANXA2R, ACAD10,
ADD1, ATM, BBC3, BRWD1, ECRG4, AP3M2, BBX, ANAPC10, AVPI1, BIRC5, ARMCX6, CBLN3, B3GNT5, ALPK1, BTN2A1, CBLN2, CD200, C15orf40, C9orf85, A4GALT, CDC37L1, ARF3, BCAM, BET1L, BBS12,
CCT7, CEP57L1, CCDC78, BATF2, HPF1, BCL2L13, CCSER2, ANGPTL4, ANXA6, CALD1, C6orf52, ANKS6, CAPNS1, BRAT1, BOLA3, CAMK1, ALDH1A2, ATP9A, ATP6V1B2, CCDC142, ADRA1B, ARSJ, CALM3, ATRAID, ANKHD1-EIF4EBP3,
ARMCX2, ABT1, BACE1, CFAP95, ARRDC4, TRAPPC14, ADAMTS9-AS2, CBX6, ABCC4, BSCL2, PGCKA1, ILRUN, GOLM2, BLOC1S5, ACYP2, ARMC10, BOLA1, CBR3, BCHE, CASC3, C9orf163, ATP5MC2, AMPD2, AKR7A3, CDC42BPB,
CEP57, BBS7, CASP7, CCDC50, BDP1, ATP2A3, C9orf78, C2orf76, GON7, ACTB, ALG9, AFG3L1P, BCL2L10, CAV2, ATP5F1E, ABHD13, CCDC112, ATP5PB, BAIAP2, CCDC171, CCDC61, AKTIP, ATPAF2, BEND5, CDC42SE2,
ACTR5, FAM174C, CD99L2, ADCY6, HOATZ, ALOX5, BORCS7, AGO4, AHCYL2, CCDC152, ANKEF1, CCDC169, B4GALNT3, ANKAR, FSAF1, INTS15, AP1M1, CANX, CDC25A, ATG5, IRX2-DT, CEBPA, CARD19, C1QTNF6, ANKRA2,
AGPAT2, CDK7, CIMIP2C, CHCT1, C11orf96, APMAP, AHR, ACBD4, ATP5F1C, ARMC6, ABHD12B, CACNA2D1, ABCB10, C18orf54, BIRC2, C1orf122, AMER2, APCDD1L, NKAPD1, ODAD1, C4orf33, BIVM, ASB5, ARHGAP11A, ARID3B,
MTRFR, BMF, ATRN, ABCB8, BTF3L4, BTBD7, ATF1, C1orf174, AARSD1, CFAP97D1, BBLN, AMDHD1, CEP68, CC2D2B, ACSL4, ANO4, B4GALT7, APOC1P1, CAPZB, ASXL2, BRME1, AGAP3, AXDND1, TMEM250, CAMK1D,
LINC03042, AP2A1, EPOP, ARMCX3, AKT3, CD46, B2M, ALG14, ATG2A, CAND2, ADCY9, ABHD17A, ARHGEF18, ACSM3, CEP97, CAB39L, CCDC74B, CAT, C10orf53, CATSPERD, AKAP7, BUB3, ANKRD52, CCDC124, CASP2,
CAMTA1, ADAMTS15, ANKRD1, ACTR3C, CALCA, ARHGEF16, ALG3, ABHD6, AARD, ANKRD13D, ATP5MC1, CDKN1B, ASH2L, ARV1, ACVR1B, XTBD1, BZW2, CDK5RAP3, ADAMTS5, AP3B2, ACTR3B, B3GNT9, ARHGAP40, SNHG28, AKIP1,
CCDC6, CABP1, CEP164, BRF1, CALU, ATG4D, ATP8B3, CDCA8, BTN2A2, ARFGAP1, CADM1, CD38, BST1, CCDC8, CENPO, ABHD14A-ACY1, ADGRV1, APBB1, CDCA5, ANKRD34B, ATG101, AFMID, CACNA1D, C20orf96, ANGPTL5,
CCRL2, CBX2, C1orf94, B3GNT1, ATP5F1A, CASK, CCDC38, ARHGEF12, ZNG1A, AGRN, CEP192, BTG1, AMIGO1, AKAP8, ABTB1, ADCK5, BLMH, ATIC, ABCF2, CCDC117, ATP6V0A2, AHSA1, CCNYL1, CCDC148, CD9,
CAMLG, ASF1A, BMP8A, AMOTL2, CELF4, CA3, BTG3, AGO1, ADCY3, CDO1, CA7, AFTPH, CERCAM, HROB, CAB39, ATL3, ATP6V1A, ATR, BTC, ADIRF, BRMS1, FERRY3, CCNL1, CARHSP1, ADIPOR1,
BCKDHB, CDKN2D, CCDC59, CDCA2, AIFM2, CCDC7, C9orf40, ALKBH3, CFAP263, ADAMTS14, ANXA7, CDCA4, CDKL3, CCDC22, VSIR, ARHGEF37, C1orf198, C1RL-AS1, ADAMTS17, CDC42BPA, CD82, BCL2L1, BMP6, ATF6B, ARFIP2,
ARHGAP23, BPHL, ARHGAP24, ARL2, CALCOCO1, C16orf46, CCDC88C, NCBP3, BEX1, CDS2, CCDC107, ANO2, ABLIM3, AFF1, CDC123, AAR2, CAMTA2, DEMA1, CCNA1, C6orf89, WDCP, ANKZF1, AKR1E2, CD44, CCDC102B,
C10orf67, ARPC4-TTLL3, ABCA8, C1orf52, CACNB2, BLOC1S3, ACTL10, ATF7, C19orf12, BFAR, AJM1, ALG12, C1RL, ADARB1, AGL, ALDH2, ARMC1, ADAM10, AGPAT1, CEMIP, AP1S1, CCDC127, ATP5F1D, FAM241A, B4GALT4,
CBS, CCDC47, MTRES1, CD160, CAMK2D, AP1B1, BPNT1, ABHD2, ADCY4, CEP70, ATP8B1, CDC25C, ACAA2, BRWD1-AS1, AS3MT, CCNC, AUNIP, BRIP1, ARHGAP29, CCDC163, ANKRD10, ARAP2, ASTN1, BAALC, BMS1P1,
ALS2, CFAP73, CCNJL, PHAF1, C3orf80, C22orf39, DNAAF8, CCDC3, AKAP10, CD320, CCNB2, ARL6IP4, CADM2, CCDC15, ARHGAP10, BAP1, AARS1, CARS1, CDK5, C1orf159, BCAS2, BACE2, APEX1, ATP1B1, AR,
ATG4A, BEND6, BTG2, C3orf62, CDH11, ACTN4, CDC42SE1, AK9, ARMCX1, ANKHD1, ARNT2, ACAP2, ARL5A, ACTA2, CEBPZ, CACNG8, BCS1L, CAMKK2, ATXN7, AGBL3, AAMDC, CBX7, BORCS7-ASMT, AXIN1, AVL9,
NAXE, ALG13, AGPS, AIMP1, ADAMTS10, DNAAF9, BAZ1B, BRF2, CCDC85B, ARPIN-AP3S2, ACTG2, AKR1B1, JHY, ACOT12, BRCA1, CCDC175, CASC15, ACAD8, AIF1L, CASP10, C3orf52, C11orf87, B3GALT2, B3GNT8, DNAAF19,
C1orf74, CEP295, AFAP1L1, PIERCE1, ANKMY1, C10orf95, ARMH4, BTG4, C11ORF48, ARL13B, AK1, AGPAT3, BBS9, CCNH, CD109, C7orf25, ARRB1, ADAM32, RIMOC1, HIKESHI, ATG9A, CCND3, ARMC2, ATG16L2, RMC1,
CCDC93, ASRGL1, YJU2B, LINC02875, CARNMT1, CALB2, ALDOC, ACVR1C, CCZ1, PEAK3, AKAP1, ANO8, CDC23, ANKRD27, BRK1, AP4B1, C1QL3, CASC2, CALCB, C3orf18, ARSL, APBB1IP, ARL6IP5, FNDC11, BRINP2,
AJUBA, AMDHD2, BASP1, CCS, RTL10, BCAP31, C18orf32, C4orf46, ADAMTS7, ADK, ANKRD13C, ARPC1A, ALG10, CENPT, CAPZA2, ALKBH5, C2orf68, ANKRD13B, ABCA1, ATF3, ARFGEF3, ABCC1, ATPAF1, AKAP11, CCDC90B,
ASPHD1, ASAH1, BCL7B, ACP1, BZW1, C8orf48, ARVCF, ACO2, CCDC40, ARFGAP3, BMI1, APOBEC3D, C1orf216, ARHGEF25, ALYREF, ATXN10, BOLA3-DT, ADGRL4, CDK5RAP2, ANXA11, TMEM268, CACNA1A, BCL2L11, ARFRP1, CD274,
HDIP1, CCDC42, CDK9, ACOT2, CA8, ARPC5, SMIM29, TOP6BL, ATXN7L1, ADGRG2, CCDC39, CDKN2A-AS1, BCL6B, SGF29, BLCAP, RNF32-DT, WASHC3, APEX2, BCL2L2-PABPN1, BARX2, CENPF, ACTG1, ADAMTS9, CCT5, CDON,
AP1G2, PCOTH, CCDC144CP, CENATAC, ATAD3A, C11orf58, CAND1, CBLL1, CDC42, ACSL1, CDKN2AIP, ACTN2, ATP5MG, CDV3, BMPER, ARL10, CCND2, YJU2, ACE, SPOUT1, CDH8, AEN, CC2D1B, C12orf71, ANKRD36BP2,
ATG10, BLOC1S6, ACBD5, ARHGAP26, ALX4, ACTN3, ANKRD46, CDK15, ZNG1C, RUSF1, ARHGAP4, C21orf58, BBS1, TIMM29, AP3S2, AP1G1, CARM1, AKAP5, CD40, ARHGEF9, CENPBD1P, ABCC3, AIG1, ATXN1L, CD63,
ATOH8, ABI3BP, ABCA2, BHLHA15, ATP5F1B, ABI1, GRK3, CAP1, ARHGAP1, ADAM33, ADAMTSL1, BICC1, ADAT2, ARID3C, CATSPER2P1, CDH3, CAAP1, CLBA1, CDCA7, AMZ2, ANKFY1, C10orf88, ATG7, SHFL, CDH9,
CENPB, BAZ2A, BDKRB2, CDC7, CZIB, AGO2, ATG13, BOC, BCL7C, ADISSP, C12orf56, APOL6, ARID2, API5, CC2D2A, ANP32A, BTBD9, BROX, CCDC82, ARHGEF2, CCDC34, CAPG, ADGRL1, SELENOH, BAZ1A,
BID, C14orf132, CCDC186, ASXL1, CDCA3, CCDC77, MYG1, ATMIN, ASCC3, ASCL1, CCNI, FAAP100, CBR1, CEP95, CEPT1, AIFM1, CDK12, ATF5, ALOXE3, C5orf22, APOLD1, ASAH2B, ABHD12, CCDC159, CBX8,
CCDC181, ACAD9, CCDC24, ACOT13, ANKRD20A3P, ATP2B2, C5orf15, ALKBH8, BCO2, BRD1, ABCB9, B4GALT6, ANKRD26P3, APLF, ARHGAP21, ARL6, ANKMY2, CCNB1IP1, BCL11B, SPINDOC, CARINH, ATP2A2, CCDC92, HDHD5-AS1, CALY,
ATP6V1C2, ARMC5, CEP63, CALR, ARRDC3, C1R, POLR1G, CACNB3, AP4E1, C8orf33, ADAR, AXIN2, C1QTNF1, AK7, AP4M1, ACTR2, AANAT, CDC42EP4, ATOH7, CATSPERE, C8orf44-SGK3, ARL6IP6, B3GALT6, AIMP2, CATSPERT,
C2orf42, BRIX1, CDK4, CCNJ, ANKRD54, AKAP8L, ABCA11P, CCDC160, TMEM266, ACSS2, CDCP1, QTGAL, CDHR2, ABHD14A, MIX23, DMAC2, ADRM1, ATP6V1C1, C14orf119, ASNS, CAMK2N2, B3GLCT, BTN2A3P, ACTR1A, ANXA2,
C11orf91, ASGR1, CDH2, CCDC83, CCL2, ANAPC2, AHSA2P, ALPK3, BLVRA, ATXN2, BBS2, ANXA5, BNIP2, AGFG2, C2orf15, CDKN2B, BTF3, ADGRL2, ARID1B, ADGRA3, ERG28, DOCK8-AS1, ANXA4, AP3M1, AREG,
C17orf75, CBX3P2, ANO3, BLOC1S1-RDH5, SPACA9, ANKRD36B, INSYN1, BARHL2, C5orf63, ARHGEF40, CCL20, CBY1, KCNJ5-AS1, AARS2, C2CD4D, BOK, FBXW10B, CANT1, C7orf57, C1QL1, APOL2, TMEM132E-DT, C17orf58, DMAC2L, AP5S1,
CD14, ABTB3, CFAP90, ACOX1, TEDC2, ARMC8, ACTN1, BCR, C6orf62, BNC1, SHLD1, BMP2, ARPC4, CIMIP5, MOSMO, CASP6, ABHD17B, ABTB2, LINC02872, ANGPT1, BCL10, BICD2, AZIN2, BIN3, CENPC,
BOD1, BFSP1, ARHGEF7, ATP5PF, ACIN1, ALDH3B1, ARID4B, ACOX3, CCNK, CD151, AGPAT5, C1GALT1, BCAS4, B3GALNT2, AMER1, CENPA, ARID4A, BRWD3, ARHGEF39, MICOS13, CDC14A, ACHE, CCDC150, DGLUCY, ARHGDIA,
ARRDC2, ARID1A, CACYBP, C12orf57, CDK17, ATAD2B, CACNB4, ADRA1D, BYSL, CAMK4, ATXN2L, MIR1915HG, APTX, BRAF, IHO1, AGK, AUH, ANO6, CCDC140, CAPN7, BMS1, ANGPTL2, AGBL2, BTBD2, ADAT1,
ARHGEF10L, ADGB, CCDC12, CD58, ADAT3, ABHD4, SVBP, C18ORF21, CACNB1, ALDH7A1, CDH23, ATP6V0CP3, AK8, ANKRD19P, ARL4A, C1orf56, ANK2, ARIH2OS, AGA, SPMIP4, BNIP3L, CAHM, CDR2, ARF5, AGO3,
BTBD3, REX1BD, CDK1, ANO10, APPL2, ALOX12, C3orf38, PEX39, CD59, AMOT, CEP44, CD47, CDK13, CFAP68, APPL1, CCPG1, AP2M1, B3GAT3, CABCOCO1, ARL8A, SNHG32, CDIP1, ATRIP, AGGF1, AASDH,
C20orf144, CARD8, CENPS-CORT, ADM5, TMEM121B, BMP4, CDRT15P3, ALDH4A1, CAV1, CARD10, CDKL4, ODR4, CCNB1, APBA3, CABLES2, B3GALNT1, METTL26, ASB3, ARSI, BAALC-AS2, ADAMTS4, ACTC1, ARL15, C11orf68, CD8A,
ANKRD12, CFAP77, ACSL3, CACNG6, TWNK, APOA1, ANP32E, CASKIN2, ACAT1, CCDC89, BRCA2, ARL1, ANKRD28, BLOC1S1, ADPRM, BLZF1, ARHGEF1, ATP1A1, BCAT2, AURKA, BMP8B, C2orf69, BNIP1, BAD, ARHGAP18,
C12orf60, FIRRM, ANKRD18DP, CD164, ARID5B, B4GALT2, CCDC184, ARHGAP33, ASPM, ART5, ATP5MC3, CYBC1, CEP170B, AP5M1, BDH2, ASH1L, CDKL5, CBX1, ARFGEF1, ATP6V1F, CLMB, CBX4, KYAT3, AAK1, CDK19,
ATG4B, CA2, AGMAT, CENPM, ADAMTS20, BIRC3, ARHGEF26, CARD6, CAPN2, ADGRB2, ASCC1, ATP6V0E2
